GO term: gonadotropin-releasing hormone receptor activity
Species: Mus musculus
Database: Gene Ontology annotations
Description: Combining with gonadotropin-releasing hormone to initiate a change in cell activity. Gonadotropin-releasing hormone (GnRH) is a peptide hormone responsible for the release of follicle-stimulating hormone (FSH) and luteinizing hormone (LH) from the anterior pituitary. GnRH is synthesized and released by the hypothalamus.
Identifier: GO:0004968
Synonyms: GnRH receptor activity; gonadotrophin-releasing hormone receptor activity
Parent terms: is a G protein-coupled receptor activity; is a protein-hormone receptor activity
Aspect: molecular function
Evidence codes: IBA biological aspect of ancestor; IEA electronic annotation; IMP mutant phenotype; ISO sequence orthology

Genes annotated directly (2):
- Gnrhr (gonadotropin releasing hormone receptor): enables, IBA; IEA; ISO
- Gpr173 (G-protein coupled receptor 173): enables, IMP PMID:23321696; IBA
